# Liver-L1-Cholangiocyte

Organism: Homo sapiens
Source: Enrichr library Azimuth 2023
Set type: marker genes of a cell type
Resource: https://azimuth.hubmapconsortium.org/

Genes (9):
- KRT19 (keratin 19)
- KRT8 (keratin 8)
- EGRI1
- DEFB1 (defensin beta 1)
- KRT7 (keratin 7)
- TACSTD2 (tumor associated calcium signal transducer 2)
- TM4SF4 (transmembrane 4 L six family member 4)
- SPP1 (secreted phosphoprotein 1)
- FXYD2 (FXYD domain containing ion transport regulator 2)
